Organism: Danio rerio
Source: ZFIN single-gene phenotypes, by affected structure or process
Aspect: molecular function

Genes whose perturbation gives this phenotype (4):
- dnmt1 (DNA methyltransferase 1): (disrupted) WT + MO4-dnmt1 ZDB-PUB-061222-14
- dnmt3bb.2 (DNA methyltransferase 3 beta, tandem duplicate b.2): (disrupted) WT + MO1-dnmt3bb.2 ZDB-PUB-091215-18
- ehmt2 (euchromatic histone lysine methyltransferase 2): (disrupted) WT + MO1-ehmt2 ZDB-PUB-091215-18
- suv39h1a (SUV39H1 histone lysine methyltransferase a): (disrupted) WT + MO1-suv39h1a ZDB-PUB-061222-14

Phenotype: histone H3K9 monomethyltransferase activity
Catalysis of the reaction: L-lysyl9-[histone H3] + S-adenosyl-L-methionine = H+ + N6-methyl-L-lysyl9-[histone H3] + S-adenosyl-L-homocysteine. This reaction is the addition of a methyl group to the unmethylated lysine residue at position 9 of histone H3, producing histone H3K9me.
Identifier: GO:0140948
Synonyms: histone H3K9 monomethylase activity; histone lysine N-monomethyltransferase activity (H3-K9 specific)
Parent terms: is a histone H3K9 methyltransferase activity
